negative regulation of TOR signaling
Xenopus laevis, Gene Ontology annotations

Any process that stops, prevents, or reduces the frequency, rate or extent of TOR signaling.

Identifier: GO:0032007
Synonyms: down regulation of TOR signaling pathway; down-regulation of TOR signaling pathway; downregulation of TOR signaling pathway; negative regulation of target of rapamycin signaling pathway; negative regulation of target of rapamycin signalling pathway; negative regulation of TOR signaling pathway
Parent terms: is a regulation of TOR signaling; is a negative regulation of intracellular signal transduction
Regulates: negatively regulates TOR signaling
Child terms with annotated genes: negative regulation of TORC1 signaling (12)
Aspect: biological process
Evidence codes: IEA electronic annotation; ISS sequence or structural similarity

Genes annotated directly (3):
- flcn.S (folliculin S homeolog): acts upstream of or within, ISS
- sh3bp4.S (SH3-domain binding protein 4 S homeolog): acts upstream of or within, ISS
- sh3bp4.L (SH3-domain binding protein 4 L homeolog): acts upstream of or within, ISS

Genes annotated directly: acts upstream of or within, IEA (8):
- akt1s1.L (AKT1 substrate 1 (proline rich) L homeolog)
- akt1s1.S (AKT1 substrate 1 (proline rich) S homeolog)
- deptorl.S (DEP domain containing MTOR interacting protein like S homeolog)
- nprl3.L (NPR3-like, GATOR1 complex subunit L homeolog)
- tbc1d7.L (TBC1 domain family member 7 L homeolog)
- tmem127.L (transmembrane protein 127 L homeolog)
- tmem127.S (transmembrane protein 127 S homeolog)
- tsc2.L (TSC complex subunit 2 L homeolog)

Further genes annotated to more specific terms (12):
- atm.L (ATM serine/threonine kinase L homeolog)
- castor1.L (cytosolic arginine sensor for mTORC1 subunit 1 L homeolog)
- castor2.L (cytosolic arginine sensor for mTORC1 subunit 2 L homeolog)
- castor2.S (cytosolic arginine sensor for mTORC1 subunit 2 S homeolog)
- kics2.L (KICSTOR subunit 2 L homeolog)
- nprl2.S (NPR2 like, GATOR1 complex subunit S homeolog)
- rnf152.L (ring finger protein 152 L homeolog)
- rnf152.S (ring finger protein 152 S homeolog)
- sesn1.L (sestrin 1 L homeolog)
- sesn2.L (sestrin 2 L homeolog)
- sesn3.L (sestrin 3 L homeolog)
- sesn3.S (sestrin 3 S homeolog)
